Organism: Mus musculus
Source: Enrichr library MGI Mammalian Phenotype Level 4 2024
Set type: genes associated with a phenotype
Resource: http://www.informatics.jax.org/

Genes (22):
Ermp1, Lrp6, Tmem107, Arl6, Mks1, Zeb1, Sox11, Rspo2, Wnt5a, Rad23b, Rpgrip1l, Pgap2, Esrp1, Kif7, Wnt9b, Ednrb, Satb2, Gldc, Csgalnact1, Tbc1d32, Rpl38, Myh10

Gene list: Cleft Upper Lip MP:0005170
